Set: increased variability of skeletal muscle fiber size
Species: Mus musculus (genes given as human orthologs)
Database: Harmonizome dataset MPO Gene-Phenotype Associations
Description: greater range or dispersion within a distribution of skeletal muscle fiber size within a muscle compared to controls (Mammalian Phenotype Ontology, MP_0009403)
Link: http://www.informatics.jax.org/searches/Phat.cgi?id=MP:0009403
Set type: phenotype
Association: gene-phenotype associations from phenotyping studies of knockout mice
Measurement: association by various assays depending on phenotype

Genes (32):
MYH4, APP, TTPA, FLNC, FKRP, AR, DMPK, COL6A3, SCN4A, CHRNG, LARGE1, LAMA2, IGHMBP2, XK, DYSF, RYR1, MYF5, HSPG2, ITGA7, MAML1, MTM1, BARX2, CAV3, POMGNT1, SCYL1,
TRIM32, VCP, DMD, LDB3, MEOX2, CSRP3, TTN
